Disease: multiple mitochondrial dysfunctions syndrome 7
Species: Caenorhabditis elegans
Database: Alliance of Genome Resources disease annotations
Description: A multiple mitochondrial dysfunctions syndrome characterized by a clinical spectrum ranging from neonatal fatal glycine encephalopathy to an attenuated phenotype of developmental delay, behavioral problems, limited epilepsy, and variable movement problems that has material basis in homozygous or compound heterozygous mutation in the GCSH gene on chromosome 16q23.
Identifier: DOID:0070733
Synonyms: GCSH-related condition; MMDS7
Parent terms: is a autosomal recessive disease; is a multiple mitochondrial dysfunctions syndrome
Evidence codes: IEA electronic annotation

Associated genes (2):
- gcsh-1 (Glycine cleavage system H protein): implicated via orthology, IEA based on GCSH (Hsa)
- gcsh-2 (Glycine cleavage system H protein): implicated via orthology, IEA based on GCSH (Hsa)
